Organism: Homo sapiens
Source: DSigDB
Evidence: PubChem bioassay activity

Targets (3):
- CHRM1 (cholinergic receptor muscarinic 1)
- CHRM4 (cholinergic receptor muscarinic 4)
- CHRM5 (cholinergic receptor muscarinic 5)

Compound: tolterodine
